Organism: Mus musculus
Source: MSigDB 2026.2.Mm, GO biological process

Members (13):
- Tsg101 (tumor susceptibility gene 101)
- Srcin1 (SRC kinase signaling inhibitor 1)
- Errfi1 (ERBB receptor feedback inhibitor 1)
- Zgpat (zinc finger, CCCH-type with G patch domain)
- Ggnbp2 (gametogenetin binding protein 2)
- Ptk6 (PTK6 protein tyrosine kinase 6)
- Socs5 (suppressor of cytokine signaling 5)
- Gprc5a (G protein-coupled receptor, family C, group 5, member A)
- Socs4 (suppressor of cytokine signaling 4)
- Zfyve28 (zinc finger, FYVE domain containing 28)
- Vps25 (vacuolar protein sorting 25)
- Chmp6 (charged multivesicular body protein 6)
- Hnf4a (hepatic nuclear factor 4, alpha)

Gene set: GOBP_NEGATIVE_REGULATION_OF_PROTEIN_TYROSINE_KINASE_ACTIVITY
negative regulation of protein tyrosine kinase activity
Exact source: GO:0061099
